GO term: spliceosomal tri-snRNP complex
Species: Xenopus tropicalis
Database: Gene Ontology annotations
Description: A spliceosomal snRNP complex that is formed by the association of the U4/U6 (or U4atac/U6atac) snRNP with the U5 snRNP.
Identifier: GO:0097526
Parent terms: is a spliceosomal snRNP complex
Child terms with annotated genes: U4/U6 x U5 tri-snRNP complex (21)
Aspect: cellular component
Evidence codes: IBA biological aspect of ancestor

Genes annotated directly: part of, IBA (4):
lsm4 prpf31 snrpd1 snrpg

Further genes annotated to more specific terms (20):
- cfap410 (cilia and flagella associated protein 410)
- eftud2 (elongation factor Tu GTP binding domain containing 2)
- lsm2 (LSM2 homolog, U6 small nuclear RNA and mRNA degradation associated)
- lsm3 (LSM3 homolog, U6 small nuclear RNA and mRNA degradation associated)
- lsm5 (LSM5 homolog, U6 small nuclear RNA and mRNA degradation associated)
- lsm6 (LSM6 homolog, U6 small nuclear RNA and mRNA degradation associated)
- lsm8 (LSM8 homolog, U6 small nuclear RNA associated)
- prpf18 (pre-mRNA processing factor 18)
- prpf3 (pre-mRNA processing factor 3)
- prpf4 (pre-mRNA splicing tri-snRNP complex factor PRPF4)
- prpf6 (pre-mRNA processing factor 6)
- sart1 (SART1, U4/U6.U5 tri-snRNP-associated protein 1)
- snrpb (small nuclear ribonucleoprotein polypeptides B and B1)
- snrpd2 (small nuclear ribonucleoprotein D2 polypeptide)
- snrpe (small nuclear ribonucleoprotein polypeptide E)
- snu13 (small nuclear ribonucleoprotein 13)
- txnl4a (thioredoxin like 4A)
- txnl4b (thioredoxin like 4B)
- zmat2 (zinc finger matrin-type 2)
- znf608 (zinc finger protein 608)
